# PMC3653682-1471-2350-14-51-S2.xls-Sheet3-Table E2 Complete Association Results For The AR Phenotype And Allergen Sensitization In The Chinese Population AR

Organism: Homo sapiens
Source: Enrichr library Rummagene transcription factors
Set type: gene sets mined from supplementary tables of open-access papers
Resource: https://rummagene.com/

Genes (17):
ADAM33, ADRB2, CD14, CTLA4, GSTP1, IL10, IL13, IL4, IL4R, MS4A2, NOS1, NPSR1, SCGB1A1, SPINK5, STAT6, TBXA2R, TGFB1

Study: PMC3653682
